# NKX6-3 (NK6 homeobox 3)

Organism: Homo sapiens
Source: ChEA3 tissue library, circulatory
Content: genes co-expressed with the factor in samples of this tissue

Co-expressed genes (300):
KRTAP10-4, VN1R4, FAM30B, OR4H12P, KIR3DL3, IGHV1OR21-1, KRTAP24-1, CH507-254M2.5, PLA2G2F, CATSPER4, CST9, SLC6A18, REG1B, OR2Y1, MRM3P1, RP11-257I8.1, CYP11B1, EIF4E1B, OR5AR1, OR4D9, MBL2, SPMIP7, MUC22, PRSS3P3, IGHV1-24,
TAAR5, KIR2DL1, CCER1, IGKV1D-12, RP11-647P12.2, KRT76, TRAV41, OR6C65, IGHJ3P, PITPNM3, IGHV3-53, AC245015.1, CRNN, RP11-432M8.5, KRTAP13-4, NXF2B, IGKJ5, IGHV3-73, WDR87, ISX, SIX6, FGA, GC, BTBD19, HMGB3P20,
DUX4L25, IGHV3-25, OR2H1, OR2W1, POU5F1P7, RP11-468N14.11, TRBV5-7, CYP4F9P, HAUS8P1, OR11J2P, RP1-197J16.2, RP11-529A4.16, RP13-24G8.2, SYF2P1, VN1R104P, VN1R53P, OR2T3, RP5-945F2.1, SAGE2P, CTD-3187F8.6, GHC-1077H7.2, OR5BR1P, NOS2P4, ATP5PBP4, CTD-2351A8.1,
IGHV3-57, KRTAP5-6, MTND4LP20, PRAMEF15, PRAMEF26, RP11-363G10.3, RP13-644M16.4, UBQLN1P1, CH17-212P11.5, DMRTC1B, OR4A6P, OR4K6P, OR5I1, TXNL1P1, PSKH2, PNPT1P2, MS4A1, SPATA31E2P, GOLGA2P9, GJB1, ZNF971P, PPP1R26P3, PDX1, TRIM42, CH17-224D4.1,
TOX3, DUX4L19, RP1-292L20.2, IGKV1-33, IGKV2D-24, IGHD, OR51A4, DMRTC1, RP11-93H10.1, CT476828.20, RP11-501H19.2, CFAP65, AC009237.13, AC009237.5, AC130464.1, AC151960.1, IGKV3D-25, NR1H5P, OR14C36, OR2U1P, OR51H2P, PDCL2P1, RP11-323C15.1, RP11-432M8.20, RP11-529A4.9,
NANOGP10, PPIAL4G, SPRR3, OR6C66P, TNFRSF13B, LARP1BP3, KCNJ6, SALL4P2, RP11-170L3.6, AC079248.1, OR6N2, RP11-814E24.1, DUX4L31, OR5T3, AL121578.7, TRIM71, PEX12P1, IGLV6-57, AC011513.3, ZNF585B, MROH7, PIPSL, GABRA1, GABRA2, TRAJ45,
MTCYBP11, IGHV3-15, KRT26, RP11-361M4.1, FAM9A, IGHJ6, FAM30C, AC004019.10, OR7G1, HLA-V, RBM47, PRPS1P1, CPXCR1, TREML5P, MTND6P10, RP11-529O20.2, TARM1, IGKJ2, SBK1, AC013439.4, RP13-347D8.7, RP11-436M15.1, C12orf42, ARRDC5, POU2AF1,
FAM90A10, TRBV7-4, HLA-F, IGKV2-30, REG3A, ATOH1, C9orf152, RP11-844G16.1, DCANP1, TRBJ1-2, OLFM3, RP11-572H4.1, MTND2P11, GABRA3, OR2T5, BORCS8, LINGO3, PGAM4P2, AC144838.2, GRM2, RP11-345K9.3, TNRC18P3, USP17L9P, OR5D18, IGKV6-21,
ADGRF2P, BANK1, HMGB1P17, RP11-321E2.2, OR4X1, DSCR4, ANTXRLP1, RP11-404K5.2, NUPR1, BPIFA3, E2F4P1, TEKTL1, MTND1P26, RP11-633G11.1, TRIM15, TRBV19, RP11-598D12.5, AC114783.1, TRGJP1, GPC2, FEZF1, CXorf66, NMNAT1P3, IGKJ4, PADI6,
ADAP1, PRAMEF5, GOT2P1, CR2, GPRC5A, RP11-249L12.1, TRAV38-1, CCDC182, TRAJ12, RP11-639F1.2, MUC7, RP11-216M21.9, HSPE1P26, RP11-1033H12.3, AC073143.1, ACNATP, CTC-457E21.5, ELL2P4, GAGE12H, IGLV3-30, LLNLF-191E4.2, MTCO2P7, OR11Q1P, OR2AS2P, OR5T2,
OR6D1P, OR7E160P, RP1-253B10.2, RP11-104D21.2, RP11-291C6.1, RP11-419C19.3, RP11-432M8.16, RP11-715G15.2, RP13-34L8.8, RPL23AP54, SAA3P, SPRR1A, TRGV11, RP11-405F3.2, CH17-60O17.7, RPL31P54, SEPTIN7P2, CDRT15P2, CD19, OR1M1, OR4K14, RP1-81D8.5, DUX4L18, OR2T29, KIF2B,
KCNK6, RP11-815I9.3, MSGN1, RP4-673D20.5, ZNF19, AC079355.1, SLC12A5, RP11-1H8.6, BNIP3P2, MUC5B, VN1R32P, MLECP1, RP11-496I2.7, UBQLN4P2, RP11-3M1.3, TTBK1, SAGE4P, TRAV7, QTRT1P1, TNR, TRBV25OR9-2, PDP2, IGKV1-9, IGHV4-39, OR51A6P
